Transcription factor: CSNK2A1 (casein kinase 2 alpha 1) (part 1 of 2)
Species: Homo sapiens
Database: TFLink, small- and large-scale evidence

Targets (5076):
AADAT, AAMDC, AANAT, AARS1, AARSD1, AASDH, ABCA3, ABCA5, ABCB10, ABCB6, ABCC10, ABCC11, ABCC5, ABCD3, ABCD4, ABCF3, ABHD10, ABHD11, ABHD12, ABHD14A, ABHD14A-ACY1, ABHD15, ABHD17B, ABHD3, ABHD4,
ABHD5, ABL1, ABL2, ABTB1, ACAA1, ACAA2, ACACA, ACAD9, ACADM, ACADVL, ACAP3, ACAT1, ACAT2, ACBD3, ACBD5, ACBD6, ACER3, ACIN1, ACKR2, ACLY, ACO2, ACOX1, ACOX3, ACP1, ACTB,
ACTG1, ACTL10, ACTN4, ACTR1A, ACTR2, ACTR3, ACVR1, ACVR1C, ACVR2A, ACVR2B, ACY1, ACYP1, ACYP2, ADAM15, ADAM17, ADAMTS1, ADAMTSL4, ADAP2, ADAR, ADAT1, ADCK2, ADCK5, ADCY6, ADCY9, ADD1,
ADGRA3, ADGRB3, ADGRG6, ADGRL1, ADISSP, ADM, ADNP, ADNP2, ADORA2A, ADPRHL1, ADPRM, ADRA2B, ADRB1, ADRM1, ADSS1, AFAP1L1, AFF1, AFF4, AFG1L, AFG2A, AFG2B, AFMID, AGA, AGBL2, AGFG1,
AGL, AGO1, AGO3, AGO4, AGPAT3, AGTRAP, AHCTF1, AHCYL1, AHI1, AHNAK, AHSA1, AHSA2P, AIDA, AIG1, AIRIM, AJM1, AJUBA, AK2, AK5, AKAP1, AKAP10, AKAP11, AKAP17A, AKAP5, AKAP7,
AKAP8, AKAP8L, AKAP9, AKIP1, AKIRIN1, AKR1A1, AKR1D1, ALAS1, ALDH1A2, ALDH2, ALDH3A2, ALDH4A1, ALDH9A1, ALDOA, ALG12, ALG13, ALG14, ALG6, ALKBH5, ALKBH6, ALKBH8, ALPK1, ALS2, ALYREF, AMACR,
AMD1, AMDHD1, AMDHD2, AMER1, AMFR, AMH, AMIGO2, AMIGO3, AMZ2, ANAPC11, ANAPC13, ANAPC15, ANAPC16, ANAPC2, ANAPC4, ANAPC5, ANAPC7, ANG, ANGEL1, ANGEL2, ANGPTL6, ANK3, ANKEF1, ANKH, ANKHD1,
ANKHD1-EIF4EBP3, ANKIB1, ANKMY1, ANKRD10, ANKRD11, ANKRD12, ANKRD13B, ANKRD13C-DT, ANKRD13D, ANKRD16, ANKRD17, ANKRD28, ANKRD31, ANKRD37, ANKRD40, ANKRD42, ANKRD44, ANKRD50, ANKRD52, ANKRD54, ANKS1A, ANKS1B, ANKS3, ANKUB1, ANO10,
ANO7, ANP32A, ANP32B, ANXA11, ANXA4, ANXA7, AOPEP, AP1AR, AP1G1, AP1S2, AP2A1, AP2B1, AP2M1, AP4E1, AP4S1, AP5S1, AP5Z1, APBA1, APBA3, APBB1, APBB2, APEH, APEX1, APEX2, APMAP,
APOD, APOE, APOLD1, APPBP2, APPL2, APRT, APTX, AQP11, ARAF, ARAP1, ARB2A, ARCN1, ARF3, ARF6, ARFGAP2, ARFGEF1, ARFGEF2, ARFGEF3, ARFRP1, ARGLU1, ARHGAP10, ARHGAP12, ARHGAP19, ARHGAP32, ARHGAP4,
ARHGAP42, ARHGAP9, ARHGEF10L, ARHGEF11, ARHGEF12, ARHGEF16, ARHGEF17, ARHGEF19, ARHGEF2, ARHGEF37, ARID1A, ARID1B, ARID2, ARID4A, ARID4B, ARIH1, ARIH2, ARIH2OS, ARL1, ARL2, ARL2-SNX15, ARL2BP, ARL4D, ARL5B, ARL6,
ARL6IP1, ARL6IP6, ARL8A, ARL8B, ARMC10, ARMC5, ARMC6, ARMC9, ARMCX3, ARNT, ARPC1A, ARPC1B, ARPC2, ARPC3, ARPC4-TTLL3, ARPC5L, ARPP19, ARRDC2, ARRDC3, ARSA, ASAH1, ASAP2, ASB1, ASB3, ASCC1,
ASCC2, ASCL5, ASF1A, ASF1B, ASH1L, ASH2L, ASIC3, ASMTL, ASPH, ASPSCR1, ASXL1, ASXL2, ATAD2, ATAD3A, ATAD3B, ATAT1, ATE1, ATF1, ATF5, ATF7-NPFF, ATG10, ATG14, ATG16L2, ATG3, ATG4A,
ATIC, ATL1, ATL3, ATN1, ATOSA, ATP11B, ATP13A4, ATP23, ATP2B1, ATP2C1, ATP5F1A, ATP5F1B, ATP5F1E, ATP5MF-PTCD1, ATP5MG, ATP5PF, ATP6AP1L, ATP6V0C, ATP6V1A, ATP6V1C1, ATP6V1D, ATP6V1E1, ATP6V1E2, ATP6V1G1, ATP6V1G2,
ATP6V1G2-DDX39B, ATP8B1, ATP8B3, ATP9B, ATPAF1, ATRIP, ATRN, ATXN1L, ATXN2, ATXN2L, ATXN7, ATXN7L3, AURKAIP1, AVEN, AVPI1, AXDND1, AZI2, B3GALNT2, B3GALT4, B3GALT6, B3GAT3, B3GNT5, B4GALNT4, B4GALT2, B4GALT3,
B4GAT1, B9D1, B9D2, BAD, BAG2, BAG3, BAG4, BAG6, BANK1, BAP18, BARHL1, BAZ1B, BAZ2A, BBIP1, BBOF1, BBS1, BBS10, BBS4, BCAM, BCAP29, BCAR3, BCAT2, BCL10, BCL2, BCL2L12,
BCL2L13, BCL7B, BCL9, BCLAF1, BECN1, BEND6, BEST1, BET1L, BEX3, BFSP1, BHLHA9, BHLHE40, BICD1, BICD2, BICDL1, BICRAL, BIRC2, BIRC6, BKGD, BLCAP, BLM, BLMH, BLOC1S2, BLOC1S6, BLTP2,
BLTP3A, BMI1, BMP2K, BMP8A, BMPR1A, BMPR2, BMS1, BMX, BNIP1, BOD1L1, BOLA1, BORCS5, BORCS8, BPHL, BPNT2, BPTF, BRCA1, BRCA2, BRD10, BRD2, BRD3OS, BRD4, BRD9, BRF1, BRICD5,
BRIP1, BRIX1, BRME1, BRMS1L, BROX, BRPF3, BRSK1, BRSK2, BSCL2, BSDC1, BSPRY, BTAF1, BTBD10, BTBD19, BTBD2, BTBD3, BTD, BTF3, BTF3L4, BTG1, BTG3, BTK, BUB1, BUD13, BUD23,
BUD31, BZW1, C10orf143, C11orf65, C11orf71, C11orf91, C11orf98, C12orf57, C13orf46, C15orf61, C16orf46, C16orf86, C17orf67, C17orf75, C18orf32, C19orf12, C19orf38, C19orf44, C19orf47, C19orf48P, C19orf53, C1GALT1C1, C1orf174, C1orf210, C1orf232,
C1orf53, C1orf56, C1orf74, C1QBP, C1QL4, C1QTNF6, C1R, C1S, C21orf58, C21orf91, C22orf15, C2CD4D, C2CD5, C2orf15, C2orf76, C2orf92, C3orf52, C3orf62, C4orf36, C4orf46, C5orf15, C5orf24, C5orf34, C5orf63, C6orf120,
C6orf136, C6orf47, C6orf62, C7orf25, C8G, C8orf76, C8orf82, C9orf152, C9orf40, C9orf72, C9orf85, CA11, CA13, CAAP1, CABYR, CACFD1, CACHD1, CACNA1D, CACNB2, CACUL1, CACYBP, CAD, CAGE1, CALCOCO1, CALCOCO2,
CALD1, CALM1, CALM2, CALM3, CALR3, CALU, CAMK2B, CAMK2D, CAMSAP1, CAMSAP2, CAMTA1, CAMTA2, CAND1, CANX, CAP1, CAPG, CAPNS1, CAPRIN1, CAPRIN2, CAPS, CAPZA1, CAPZB, CARD19, CARF, CARINH,
CARM1, CARMIL3, CARS2, CASC3, CASD1, CASKIN2, CASP3, CASP6, CASTOR1, CASTOR3P, CATIP, CATSPERD, CBFA2T2, CBFB, CBLL1, CBR3, CBX2, CBX3, CBX5, CBX7, CBY1, CC2D1B, CC2D2B, CCAR2, CCDC102A,
CCDC106, CCDC112, CCDC117, CCDC12, CCDC124, CCDC134, CCDC137, CCDC138, CCDC146, CCDC148, CCDC15, CCDC157, CCDC18, CCDC181, CCDC183, CCDC200, CCDC22, CCDC24, CCDC30, CCDC40, CCDC43, CCDC57, CCDC59, CCDC6, CCDC66,
CCDC7, CCDC71L, CCDC77, CCDC78, CCDC82, CCDC83, CCDC85C, CCDC86, CCDC87, CCDC88A, CCDC90B, CCDC91, CCDC92, CCDC97, CCN1, CCNA2, CCND3, CCNDBP1, CCNG2, CCNI, CCNL1, CCNL2, CCNP, CCNT2, CCNY,
CCP110, CCSAP, CCT4, CCT5, CCT6A, CCT6B, CCT8, CD164, CD274, CD2AP, CD2BP2, CD320, CD58, CD68, CD72, CD81, CDC123, CDC16, CDC20, CDC25B, CDC25C, CDC37L1, CDC40, CDC42, CDC42BPA,
CDC42EP2, CDC42EP3, CDC42SE1, CDC50A, CDC5L, CDC6, CDC73, CDCA2, CDCA3, CDCA5, CDCA8, CDH24, CDHR3, CDK1, CDK10, CDK11A, CDK11B, CDK12, CDK13, CDK16, CDK17, CDK19, CDK2AP1, CDK4, CDK5,
CDK5R1, CDK5RAP3, CDK9, CDKL3, CDKN1B, CDKN2AIP, CDKN2C, CDKN2D, CDNF, CDPF1, CDR2, CDYL2, CELF1, CELF6, CELSR1, CELSR3, CEMIP, CEMIP2, CEMP1, CENPA, CENPB, CENPH, CENPK, CENPL, CENPO,
CENPQ, CENPU, CEP120, CEP170B, CEP19, CEP192, CEP250, CEP350, CEP44, CEP57, CEP57L1, CEP63, CEP70, CEP83, CEP95, CERS1, CERS5, CERT1, CETN3, CFAP141, CFAP184, CFAP20DC, CFAP210, CFAP251, CFAP298,
CFAP298-TCP10L, CFAP36, CFAP410, CFAP418, CFAP45, CFAP57, CFAP61, CFAP69, CFAP70, CFAP90, CFAP92, CFAP96, CFAP97, CFAP97D1, CGGBP1, CHAC1, CHAC2, CHCHD3, CHCHD4, CHCT1, CHD1, CHD1L, CHD2, CHD8, CHEK1,
CHEK2, CHIC2, CHKA, CHLSN, CHML, CHMP1B, CHMP2A, CHMP2B, CHMP3, CHMP4A, CHMP4C, CHORDC1, CHRAC1, CHTF18, CHTOP, CIAO3, CIART, CIC, CILP2, CIMIP6, CINP, CIP2A, CIPC, CIRBP, CKLF,
CKLF-CMTM1, CKS1B, CKS2, CLASP1, CLASRP, CLCN2, CLCN3, CLCN6, CLCN7, CLDN7, CLGN, CLHC1, CLIC1, CLIP3, CLK1, CLK2, CLK3, CLK4, CLN5, CLNS1A, CLPB, CLPX, CLTC, CLUL1, CMC2,
CMTM4, CMTR1, CMTR2, CNBD2, CNBP, CNDP2, CNIH2, CNIH3, CNNM3, CNOT10, CNOT11, CNOT12, CNOT2, CNOT6L, CNOT7, CNPPD1, CNPY2, CNPY3, CNPY4, CNTD1, COA1, COA5, COA6, COA7, COA8,
COBL, COG4, COG5, COG7, COG8, COIL, COL16A1, COL23A1, COL9A3, COMMD1, COMMD10, COMMD8, COMT, COPB1, COPG1, COPRS, COPS3, COPS7A, COQ10B, COQ3, COQ5, COQ6, COQ8A, COQ9, CORO1A,
CORO1B, CORO2A, COX16, COX17, COX18, COX19, COX20, COX5B, COX8A, COXFA4, COXFA4L2, CPAP, CPEB2, CPEB4, CPLANE2, CPLX2, CPLX3, CPNE1, CPSF1, CPSF4, CPT1C, CRACR2B, CRAMP1, CRAT, CREB3L2,
CREBL2, CRELD1, CREM, CRIPAK, CRK, CRLF1, CRLS1, CROCC, CROT, CRTAP, CRTC1, CRTC2, CRTC3, CRYBG1, CRYBG3, CS, CSAD, CSGALNACT2, CSKMT, CSNK1A1, CSNK1E, CSNK1G2, CSNK1G3, CSNK2A1, CSNK2A2,
CSRNP2, CTBS, CTC1, CTDNEP1, CTDSP1, CTDSPL, CTH, CTNNAL1, CTNNB1, CTNNBIP1, CTNS, CTSD, CTSZ, CTTNBP2NL, CTU1, CTU2, CTXN1, CUL5, CUL7, CUL9, CUTA, CWC15, CWC25, CWF19L2, CXorf38,
CYB561, CYB561D1, CYB5A, CYB5D1, CYB5D2, CYB5R3, CYB5R4, CYCS, CYP2D6, CYP2E1, CYP2R1, CYP3A43, CYP4V2, CYREN, CYSRT1, CYTH1, CYTH2, CZIB, DALRD3, DAP3, DAPK3, DARS2, DAZAP2, DBF4, DBF4B,
DBI, DBNDD1, DBNL, DBP, DBT, DCAF1, DCAF10, DCAF11, DCAF12, DCAF16, DCAF17, DCAF6, DCAF8, DCAKD, DCLRE1A, DCP2, DCPS, DCTD, DCTN1, DCTN5, DCTN6, DCTPP1, DCUN1D2, DCUN1D3, DCUN1D5,
DDAH2, DDHD1, DDI2, DDIT3, DDIT4, DDN, DDOST, DDRGK1, DDX17, DDX19A, DDX19B, DDX20, DDX21, DDX25, DDX27, DDX31, DDX39A, DDX39B, DDX3X, DDX3Y, DDX41, DDX46, DDX50, DDX55, DDX56,
DDX59, DDX6, DECR1, DECR2, DEDD, DEF6, DEGS1, DELE1, DENND2B, DENND3, DENND4B, DENND5A, DENND6B, DENR, DEPDC1B, DEPDC4, DEPDC5, DERA, DERL2, DESI1, DESI2, DFFB, DGAT1, DGAT2, DGCR6L,
DGCR8, DGKA, DGKE, DGKQ, DGLUCY, DHCR7, DHFR, DHFR2, DHPS, DHRS11, DHRS12, DHRS13, DHRS4L2, DHRS7, DHX15, DHX30, DHX35, DHX38, DHX40, DHX9, DIABLO, DIAPH1, DIAPH3, DIDO1, DIMT1,
DIPK1B, DIXDC1, DKKL1, DLAT, DLEU1, DLG1, DLG2, DLG4, DLGAP4, DLGAP5, DLK2, DLST, DMAC2L, DMAP1, DMGDH, DNA2, DNAAF2, DNAAF5, DNAH12, DNAH2, DNAH3, DNAH7, DNAI1, DNAI4, DNAI7,
DNAJA1, DNAJA2, DNAJB1, DNAJB12, DNAJB14, DNAJB2, DNAJB4, DNAJB5, DNAJB9, DNAJC1, DNAJC10, DNAJC14, DNAJC25, DNAJC25-GNG10, DNAJC27, DNAJC5, DNAJC5B, DNAL1, DNASE1L1, DNASE2, DNLZ, DNM1L, DNM2, DNTTIP1, DNTTIP2,
DOCK4, DOCK6, DOCK9, DOHH, DONSON, DOP1B, DPCD, DPH5, DPH6, DPH7, DPM2, DPP3, DPY19L3, DPY19L4, DPYSL2, DPYSL4, DQX1, DR1, DRAM1, DRAM2, DRAP1, DRC10, DRC3, DRC5, DRC8,
DRC9, DRG1, DSC2, DSCC1, DSN1, DST, DSTYK, DTL, DTNB, DTWD1, DTWD2, DTX2, DTYMK, DUSP1, DUSP10, DUSP12, DUSP16, DUSP18, DUSP19, DUSP22, DUSP28, DUSP5, DUSP6, DUSP8, DUT,
DVL2, DYNC1LI1, DYNC2I1, DYNC2I2, DYNLL1, DYNLRB1, DYNLRB2, DYNLT3, DYNLT4, DYRK1A, DYRK1B, DZANK1, DZIP3, E2F4, E2F5, E4F1, EAF2, EAPP, ECHDC2, ECHS1, ECI1, EDC4, EDEM1, EDN2, EDRF1,
EEA1, EEF1A1, EEF1AKMT1, EEF1AKMT2, EEF1AKMT4-ECE2, EEF1G, EEF2, EEIG1, EFCAB12, EFHB, EFHD1, EFNA5, EFNB2, EFR3B, EGFR, EGLN2, EGR1, EHBP1L1, EHF, EHHADH, EHMT1, EI24, EID2B, EIF1AD, EIF1B,
EIF2A, EIF2AK1, EIF2B5, EIF2D, EIF2S3, EIF3A, EIF3D, EIF3I, EIF3J, EIF3K, EIF4A1, EIF4A2, EIF4EBP3, EIF4ENIF1, EIF4G1, EIF4G2, EIF5, EIF5A, EIPR1, ELAVL3, ELF1, ELF2, ELF3, ELK1, ELK4,
ELMO3, ELMOD2, ELMOD3, ELOA, ELOB, ELOC, ELOF1, ELOVL1, ELP1, ELP3, ELP5, ELP6, EMC1, EMC3, EMC4, EMC6, EMD, EME1, EME2, EMG1, EML3, EML5, EMP3, ENAH, ENDOV,
ENKUR, ENO1, ENO2, ENO3, ENO4, ENOPH1, ENOSF1, ENTPD2, ENTPD6, EOGT, EOLA2, EP300, EP400P1, EPC1, EPHA6, EPHB3, EPHB4, EPHX1, EPHX4, EPN1, EPRS1, EPS8L2, ERAP1, ERBB2, ERBB3,
ERBIN, ERCC5, ERCC6, ERCC6L2, ERG28, ERGIC1, ERI2, ERI3, ERICH6, ERMAP, ERRFI1, ERVK3-1, ESAM, ESD, ESPNL, ESR2, ESRP1, ESRP2, ESRRA, ESYT1, ESYT2, ETFA, ETFB, ETFBKMT, ETFRF1,
ETNK1, ETV2, ETV3, ETV6, EVC, EVC2, EVL, EXD1, EXD3, EXO1, EXO5, EXOC3L1, EXOC5, EXOC7, EXOSC10, EXOSC3, EXOSC4, EXOSC6, EXOSC9, EXTL2, EXTL3, EZH1, EZH2, F11R, F8,
FA2H, FADS1, FADS2, FAF1, FAF2, FAHD1, FAIM, FAM110C, FAM111A, FAM117A, FAM117B, FAM120A, FAM120AOS, FAM131A, FAM133B, FAM13A, FAM151B, FAM161A, FAM161B, FAM162A, FAM168B, FAM169A, FAM171A2, FAM174B, FAM174C,
FAM177B, FAM182B, FAM184B, FAM193A, FAM199X, FAM204A, FAM219B, FAM221B, FAM222B, FAM227A, FAM228B, FAM43A, FAM47E, FAM50A, FAM53A, FAM53B, FAM76B, FAM78A, FANCA, FANCB, FANCC, FANCG, FANCI, FANCM, FARP1,
FASTK, FASTKD4, FBF1, FBH1, FBL, FBLN7, FBRS, FBXL12, FBXL13, FBXL14, FBXL17, FBXL18, FBXL19, FBXL20, FBXL6, FBXL8, FBXO10, FBXO11, FBXO15, FBXO22, FBXO34, FBXO36, FBXO4, FBXO42, FBXO5,
FBXO6, FBXO7, FBXW2, FBXW9, FCER1G, FCHO1, FCHSD2, FDX2, FDXR, FES, FGD6, FGF18, FGF21, FGFR1OP2, FGFRL1, FGGY, FHDC1, FHOD1, FIBP, FIMP1, FIS1, FKBP10, FKBP11, FKBP2, FKBP4,
FKBP5, FKBP8, FKBP9, FKRP, FLOT2, FLVCR2, FLYWCH2, FMC1, FMO5, FN3K, FN3KRP, FNBP1, FNBP1L, FNBP4, FNDC3A, FNDC8, FNIP1, FOLH1, FOLR3, FOXA1, FOXB2, FOXJ1, FOXJ3, FOXK1, FOXK2,
FOXM1, FOXO3, FOXP1, FOXRED1, FOXRED2, FPGS, FPGT, FRA10AC1, FREY1, FRMD3, FRMD5, FRMD8, FRMPD1, FRS2, FRS3, FRYL, FSD1L, FSTL3, FTCDNL1, FUBP1, FUBP3, FUT8, FYCO1, FYRD1, FYTTD1,
FZD4, FZD5, G2E3, G3BP1, G3BP2, G6PC3, G6PD, GAA, GAB1, GABARAP, GABARAPL2, GABPA, GABPB1, GABPB2, GABRA1, GADD45B, GADD45G, GAL3ST4, GALE, GALK2, GALNT1, GALNT11, GALNT18, GALNT3, GALNT4,
GALNT7, GANAB, GANC, GAPDH, GARIN5A, GARNL3, GART, GAS2, GAS2L3, GATAD2A, GATAD2B, GATM, GBA1, GBA2, GCAT, GCC2, GCFC2, GCHFR, GCLM, GCN1, GDAP1, GDAP2, GDE1, GDF1, GEMIN4,
GEMIN6, GEMIN7, GET1, GET4, GFI1B, GFM2, GFOD2, GFPT1, GFUS, GGA1, GGCT, GGCX, GGN, GGPS1, GID8, GIGYF1, GIGYF2, GINS1, GIPC2, GIT1, GLA, GLB1, GLB1L, GLCCI1, GLCE,
GLE1, GLG1, GLI4, GLMN, GLMP, GLRA1, GLT8D1, GLT8D2, GLUD1, GLUL, GLYATL1, GLYATL2, GLYCTK, GLYR1, GMCL1, GMEB2, GMIP, GMNN, GMPPB, GMPS, GNA13, GNAI3, GNAS, GNB1L, GNG3,
GNG5, GNL1, GNL3, GNL3L, GNMT, GNPDA1, GNPDA2, GNPTAB, GOLGA2, GOLGA3, GOLGA5, GOLGA7, GOLM1, GOLPH3, GOLPH3L, GOLT1A, GOPC, GORAB, GOSR1, GOT1, GPAA1, GPATCH11, GPATCH2, GPATCH3, GPATCH4,
GPATCH8, GPBP1, GPBP1L1, GPD2, GPN1, GPN2, GPN3, GPR137, GPR137C, GPR146, GPR155, GPR157, GPR176, GPR180, GPR19, GPR21, GPR27, GPR37, GPR63, GPRIN1, GPS2, GPT, GPT2, GPX1, GRAMD1A,
GRAMD2A, GREB1L, GRHL2, GRHPR, GRIFIN, GRK4, GRK5, GRK6, GRM1, GRM2, GRPEL2, GRSF1, GSK3B, GSPT1, GSTO1, GSTO2, GSTZ1, GTF2A2, GTF2B, GTF2E2, GTF2H2C, GTF2H5, GTF2I, GTF2IRD2B, GTF3A,
GTF3C5, GTF3C6, GTPBP2, GTPBP8, GTSE1, GUCY1A2, GUF1, GUK1, GULP1, GVQW3, GXYLT1, GZF1, H1-2, H1-4, H2AC11, H2AC12, H2AC18, H2AC20, H2AC21, H2AC4, H2AC6, H2AX, H2BC11, H2BC12, H2BC15,
H2BC18, H2BC21, H2BC26, H2BC4, H2BC5, H3-3A, H3C1, H4C1, HACD4, HACL1, HADHA, HAGHL, HAMP, HAO2, HAP1, HAPSTR1, HARBI1, HARS1, HAUS2, HAUS3, HAUS6, HAVCR2, HAX1, HBP1, HCFC1,
HCFC1R1, HDAC1, HDAC10, HDAC11, HDAC4, HDAC5, HDAC7, HDGF, HDGFL3, HDHD2, HDHD3, HEATR1, HEATR5A, HEATR6, HEBP2, HECTD1, HECTD2, HECTD4, HELQ, HELZ2, HEMK2, HERC1, HERC4, HERC5, HERPUD1,
HES1, HES4, HES7, HESX1, HEXA, HEXB, HEXIM1, HEXIM2, HEY1, HGD, HGH1, HGSNAT, HIGD2B, HILPDA, HINFP, HIPK3, HIRA, HIVEP1, HIVEP2, HLA-DMA, HLCS, HMBOX1, HMBS, HMCES, HMCN1,
HMGB1, HMGCR, HMGN1, HMGN2, HMMR, HNF4G, HNRNPA0, HNRNPA1, HNRNPA2B1, HNRNPA3, HNRNPD, HNRNPDL, HNRNPF, HNRNPH1, HNRNPH2, HNRNPH3, HNRNPK, HNRNPL, HNRNPR, HNRNPUL2, HNRNPUL2-BSCL2, HOMER1, HOMER2, HOMER3, HOOK2,
HOXB13, HOXC13, HP1BP3, HPCAL1, HPN, HPS5, HS1BP3, HS3ST1, HS3ST2, HSCB, HSD11B2, HSD17B1, HSD3B7, HSDL2, HSF1, HSF5, HSP90AA1, HSPA12A, HSPA14, HSPA1A, HSPA1B, HSPA4, HSPA5, HSPA8, HSPB1,
HSPB9, HSPE1, HSPE1-MOB4, HSPG2, HTR1A, HTR5A, HTT, HUS1, HUWE1, HYKK, HYPK, IBA57, ICA1L, ICAM3, ICE2, IDE, IDH3B, IDI1, IDNK, IDS, IDUA, IFI16, IFI27L1, IFI44L, IFITM10,
IFNAR1, IFNGR1, IFRD2, IFT140, IFT172, IFT20, IFT22, IFT46, IFT52, IFT74, IFT88, IGSF8, IGSF9, IKBIP, IKBKB, IKZF4, IL10RB, IL11RA, IL17RA, IL17RB, IL23A, IL4I1, IL4R, IL5, IL5RA,
IL6ST, ILF3, IMP4, IMPA1, IMPA2, IMPACT, IMPDH2, INAFM1, INAFM2, INCA1, ING2, ING3, ING5, INO80, INO80C, INO80D, INPP5E, INPP5F, INPP5K, INPPL1, INSIG1, INSR, INTS13, INTS14, INTS15,
INTS3, INTS4, INTS6, INTS7, INTS8, INTS9, INVS, IP6K1, IPO11, IPO4, IPO8, IPO9, IPPK, IQANK1, IQCC, IQCH, IQCN, IQGAP3, IRAK1, IRF1, IRF2BP1, IRF2BP2, IRF2BPL, IRF3, IRF7,
IRF9, IRGQ, IRS2, IRX2, IRX2-DT, IRX3, IRX5, ISCA1, ISG15, ISG20L2, ISL2, ISLR2, IST1, ISY1, ITFG1, ITFG2, ITGA10, ITGB1, ITGB2, ITGB3BP, ITGB4, ITGB5, ITK, ITPKC, ITPR1,
ITPRID2, ITPRIP, IVNS1ABP, IWS1, JADE2, JAG1, JAG2, JAK1, JKAMP, JMJD1C, JMJD4, JMJD6, JMJD7, JMJD8, JMY, JOSD2, JPT1, JPT2, JSRP1, JUN, JUNB, JUND, KANK1, KANK2, KANK3,
KANSL1, KANSL1L, KANSL2, KARS1, KAT14, KAT2A, KAT2B, KAT6A, KAT6B, KATNA1, KATNB1, KAZALD1, KBTBD4, KBTBD7, KCNC3, KCND1, KCNG1, KCNG3, KCNH2, KCNH7, KCNK1, KCP, KCTD1, KCTD11, KCTD13,
KCTD14, KCTD15, KCTD20, KCTD3, KCTD5, KCTD7, KDM1A, KDM3B, KDM4A, KDM4B, KDM4D, KDM5A, KDM5B, KDM6A, KDM8, KDSR, KHDC4, KHDRBS3, KIAA0040, KIAA0319, KIAA0586, KIAA0753, KIAA1191, KIAA1328, KIAA1671,
KIAA1958, KICS2, KIDINS220, KIF11, KIF13A, KIF18A, KIF18B, KIF1B, KIF1C, KIF20B, KIF22, KIF2C, KIF3A, KIF3B, KIN, KISS1, KIZ, KLC2, KLF10, KLF16, KLF3, KLF5, KLF6, KLHDC10, KLHDC2,
KLHDC4, KLHL11, KLHL20, KLHL22, KLHL24, KLHL27, KLHL32, KLHL36, KLHL5, KLK2, KLLN, KLRG1, KMT2B, KMT2C, KMT2D, KMT2E, KMT5A, KMT5B, KNTC1, KPNA5, KPNB1, KPTN, KRABD2, KRABD4, KRABD5,
KRIT1, KRR1, KRT10-AS1, KRT18, KRT4, KRT8, KRTCAP2, KRTCAP3, KSR2, KTI12, KTN1, KXD1, L2HGDH, L3MBTL1, LACTB, LAGE3, LAMC1, LAMTOR1, LAMTOR2, LAMTOR3, LAMTOR4, LAMTOR5, LANCL2, LARP1, LARP1B,
LARP4, LARP4B, LARS1, LARS2, LATS1, LBHD1, LBR, LCOR, LDB1, LDHA, LDHD, LDLR, LEMD2, LENEP, LENG1, LENG8, LEO1, LEPROTL1, LETMD1, LGALS4, LHB, LHFPL4, LIAS, LIAT1, LIFR,
LIG4, LIMA1, LIMCH1, LIMK2, LIMS1, LIN28A, LIN37, LIN54, LIN7B, LIN7C, LIPT1, LIPT2, LIX1L, LLGL2, LLPH, LMAN1, LNP1, LNPEP, LNX2, LONP2, LPCAT3, LPCAT4, LPGAT1, LPP, LPXN,
LRATD2, LRBA, LRCH1, LRCH3, LRFN4, LRGUK, LRIF1, LRIG2, LRP1, LRP10, LRP11, LRP2BP, LRP3, LRP5L, LRR1, LRRC1, LRRC14, LRRC23, LRRC24, LRRC27, LRRC28, LRRC37A3, LRRC37B, LRRC42, LRRC46,
LRRC58, LRRC7, LRRC73, LRRC8A, LRRC8B, LRRC8E, LRRK1, LRRN1, LRRN4CL, LRSAM1, LSG1, LSM11, LSM14A, LSM14B, LSM4, LSM5, LSM8, LSMEM2, LSR, LTAP1, LTB4R, LTBP3, LTBP4, LTO1, LTV1,
LUC7L, LUZP2, LYPD5, LYPLA1, LYPLA2, LYPLAL1, LYRM1, LYRM7, LYRM9, LYSMD2, LYST, LZIC, LZTR1, LZTS2, LZTS3, M6PR, MACROD1, MACROH2A1, MAD1L1, MAD2L1, MAD2L1BP, MADCAM1, MADD, MAF1, MAGED1,
MAGED2, MAGI1, MAGI3, MAGOH, MAGOHB, MAK16, MALT1, MAMDC4, MAML1, MAML3, MAMSTR, MAN1A2, MAN1B1, MAN2A1, MAN2A2, MAN2C1, MANSC1, MAP1A, MAP2, MAP2K1, MAP2K2, MAP2K7, MAP3K11, MAP3K12, MAP3K13,
MAP3K21, MAP3K3, MAP3K4, MAP3K5, MAP3K8, MAP4K1, MAP4K2, MAP4K4, MAP4K5, MAP6D1, MAP7D1, MAP9, MAPK1, MAPK10, MAPK11, MAPK14, MAPK3, MAPK6, MAPK8IP1, MAPK8IP2, MAPK8IP3, MAPKAP1, MAPKBP1, MAPT, MARCHF2,
MARCHF3, MARCHF6, MARF1, MARK1, MARK4, MARS2, MARVELD2, MASP2, MAST1, MASTL, MAT2A, MATCAP1, MATN1, MATR3, MAU2, MAVS, MAZ, MB, MBD1, MBD3, MBD3L1, MBD4, MBD6, MBLAC2, MBOAT2,
MBP, MBTD1, MBTPS1, MCAT, MCCC1, MCEE, MCM3AP, MCM4, MCM5, MCM8, MCM9, MCMBP, MCOLN1, MCPH1, MCRIP1, MCRIP2, MCTS1, MCUR1, MDH2, MDM2, MDM4, MDP1, ME1, MEAF6, MECR,
MED11, MED13, MED13L, MED16, MED17, MED20, MED22, MED26, MED29, MED6, MED8, MEF2A, MEF2B, MEF2D, MEGF9, MEI1, MEIG1, MELK, MEMO1, MEN1, MERTK, MESP1, MET, METAP1, METAP2,
METTL13, METTL16, METTL23, METTL25, METTL8, MEX3B, MEX3D, MFF, MFN1, MFN2, MFSD1, MFSD11, MGAT1, MGAT2, MGAT4A, MGAT4B, MGME1, MGMT, MGRN1, MGST3, MIA3, MIB1, MIB2, MICAL3, MICU1,
MICU3, MIDN, MIEF2, MIF4GD, MINDY1, MINDY3, MIOX, MIPOL1, MIS18A, MIS18BP1, MIX23, MKKS, MKNK1, MKNK2, MKRN2, MKRN2OS, MKS1, MLF2, MLH1, MLLT10, MLX, MMACHC, MME, MMP14, MMP16,
MMP24OS, MMUT, MNAT1, MND1, MNMIP1, MNS1, MNT, MOB1B, MOB4, MOCS3, MON1A, MON1B, MORC2, MORC3, MORN5, MOSMO, MOSPD2, MPC1, MPC2, MPDZ, MPHOSPH10, MPHOSPH9, MPI, MPLKIP, MPND,
MPPE1, MPV17L2, MPZL3, MRAS, MRE11, MRFAP1, MRI1, MRM1, MRM2, MROH1, MRPL1, MRPL10, MRPL11, MRPL12, MRPL15, MRPL16, MRPL17, MRPL19, MRPL2, MRPL20, MRPL24, MRPL27, MRPL28, MRPL33, MRPL40,
MRPL41, MRPL46, MRPL48, MRPL51, MRPL53, MRPL58, MRPL9, MRPS12, MRPS14, MRPS15, MRPS16, MRPS18C, MRPS23, MRPS26, MRPS27, MRPS28, MRPS30, MRPS35, MRPS6, MRTFA, MRTFB, MSANTD2, MSANTD3, MSH2, MSH3,
MSH4, MSH5, MSL1, MSL2, MSL3, MSLNL, MSMP, MSRA, MSTO1, MSX1, MT-CO1, MT2A, MTA2, MTA3, MTARC1, MTBP, MTCH1, MTCL1, MTDH, MTERF1, MTF1, MTF2, MTFP1, MTFR2, MTG1,
MTG2, MTHFS, MTHFSD, MTIF2, MTIF3, MTMR10, MTMR2, MTMR4, MTNAP1, MTO1, MTRES1, MTRF1L, MTRFR, MTRNR2L1, MTSS2, MTTP, MTUS1, MTX1, MTX2, MTX3, MUC1, MUS81, MVD, MVK, MVP,
MX1, MXD3, MXD4, MXRA7, MXRA8, MYBBP1A, MYBL2, MYCBP, MYCBP2, MYD88, MYG1, MYH10, MYL6, MYL6B, MYNN, MYO10, MYO19, MYO1C, MYO6, MYOF, MYOM2, MZF1, MZT2B, N4BP2, NAA20
